Organism: Homo sapiens
Source: Harmonizome dataset Biocarta Pathways
Set type: pathway
Association: protein-pathway associations from curated pathways
Measurement: association by literature curation

Genes (49):
AKT1, BAD, BCL2, BCL2L1, CBL, CCNA1, CCNB1, CCND1, CCND2, CCND3, CCNE1, CCNH, CRKL, E2F1, FAS, FASLG, FOS, GRB2, HRAS, IKZF3, IL2, IL2RA, IL2RB, IL2RG, IRS1,
JAK1, JAK3, MAP2K1, MAP2K2, MAPK1, MAPK3, MYC, NMI, PCNA, PDPK1, PIK3CA, PIK3R1, PPIA, PTPN6, RAF1, RB1, RPS6KB1, SHC1, SOCS1, SOCS3, SOS1, STAT5A, STAT5B, TFDP1

Gene list: il-2 receptor beta chain in t cell activation
Link: http://cgap.nci.nih.gov/Pathways/BioCarta/h_il2rbPathway
